PMC11048169__F3
Homo sapiens, Harmonizome dataset PFOCR Pathway Figure Associations 2024

Information exchange and signal transmission between cells within the tumor microenvironment (Pathway Figure Optical Character Recognition, )

Study: PMC11048169
Link: https://pfocr.wikipathways.org/figures/PMC11048169__F3.html
Set type: pathway
Association: protein-pathway associations extracted from figures in published literature
Measurement: association by literature curation

Genes (23):
- IFNG (interferon gamma)
- JAK2 (Janus kinase 2)
- IL4 (interleukin 4)
- ATF4 (activating transcription factor 4)
- GZMB (granzyme B)
- IL6 (interleukin 6)
- ASS1 (argininosuccinate synthase 1)
- CD86 (CD86 molecule)
- TRAF2 (TNF receptor associated factor 2)
- CCL2 (C-C motif chemokine ligand 2)
- XBP1 (X-box binding protein 1)
- CCR2 (C-C motif chemokine receptor 2)
- EIF2A (eukaryotic translation initiation factor 2A)
- TNF (tumor necrosis factor)
- ZEB1 (zinc finger E-box binding homeobox 1)
- NOTCH2 (notch receptor 2)
- NOTCH3 (notch receptor 3)
- NOTCH4 (notch receptor 4)
- ARG2 (arginase 2)
- NOTCH1 (notch receptor 1)
- ZAP70 (zeta chain of T cell receptor associated protein kinase 70)
- JAK1 (Janus kinase 1)
- LAT (linker for activation of T cells)
